# positive regulation of polynucleotide adenylyltransferase activity (GO:1904247)

Organism: Homo sapiens
Source: miEAA, GO Annotations indirect mature

microRNAs (117):
hsa-let-7i-3p, hsa-miR-101-5p, hsa-miR-1237-3p, hsa-miR-1238-3p, hsa-miR-1248, hsa-miR-1253, hsa-miR-1293, hsa-miR-140-3p, hsa-miR-144-3p, hsa-miR-151a-5p, hsa-miR-151b, hsa-miR-1914-3p, hsa-miR-1915-3p, hsa-miR-214-3p, hsa-miR-2355-5p, hsa-miR-3064-5p, hsa-miR-3115, hsa-miR-3124-3p, hsa-miR-3127-3p, hsa-miR-3150b-3p, hsa-miR-3179, hsa-miR-3199, hsa-miR-3202, hsa-miR-342-5p, hsa-miR-3529-5p,
hsa-miR-3619-5p, hsa-miR-363-5p, hsa-miR-3652, hsa-miR-3661, hsa-miR-3672, hsa-miR-3679-3p, hsa-miR-3684, hsa-miR-3692-3p, hsa-miR-379-5p, hsa-miR-4261, hsa-miR-4271, hsa-miR-4291, hsa-miR-4320, hsa-miR-4430, hsa-miR-4434, hsa-miR-4451, hsa-miR-4483, hsa-miR-4484, hsa-miR-4505, hsa-miR-4516, hsa-miR-4520-3p, hsa-miR-4535, hsa-miR-4536-5p, hsa-miR-4638-3p, hsa-miR-4650-3p,
hsa-miR-4651, hsa-miR-4652-5p, hsa-miR-4664-5p, hsa-miR-4713-5p, hsa-miR-4716-3p, hsa-miR-4722-5p, hsa-miR-4725-3p, hsa-miR-4747-5p, hsa-miR-4779, hsa-miR-4784, hsa-miR-488-3p, hsa-miR-494-3p, hsa-miR-5089-5p, hsa-miR-5193, hsa-miR-5194, hsa-miR-5196-5p, hsa-miR-5197-3p, hsa-miR-5571-5p, hsa-miR-5681a, hsa-miR-5703, hsa-miR-5787, hsa-miR-608, hsa-miR-615-3p, hsa-miR-625-5p, hsa-miR-629-3p,
hsa-miR-631, hsa-miR-646, hsa-miR-6504-5p, hsa-miR-670-3p, hsa-miR-6721-5p, hsa-miR-6730-5p, hsa-miR-6737-5p, hsa-miR-6738-5p, hsa-miR-6742-5p, hsa-miR-6745, hsa-miR-6747-5p, hsa-miR-6748-5p, hsa-miR-6756-3p, hsa-miR-6756-5p, hsa-miR-6757-3p, hsa-miR-6764-5p, hsa-miR-6766-5p, hsa-miR-6769a-5p, hsa-miR-6769b-5p, hsa-miR-6780a-3p, hsa-miR-6780b-5p, hsa-miR-6782-5p, hsa-miR-6783-5p, hsa-miR-6794-5p, hsa-miR-6798-5p,
hsa-miR-6812-5p, hsa-miR-6819-5p, hsa-miR-6842-3p, hsa-miR-6863, hsa-miR-6864-3p, hsa-miR-6867-3p, hsa-miR-6868-3p, hsa-miR-6871-5p, hsa-miR-6881-3p, hsa-miR-7111-3p, hsa-miR-761, hsa-miR-8052, hsa-miR-877-3p, hsa-miR-922, hsa-miR-92a-2-5p, hsa-miR-92a-3p, hsa-miR-92b-3p
